Organism: Homo sapiens
Source: Harmonizome dataset GeneRIF Biological Term Annotations
Set type: biological term
Association: gene-biological term associations from literature-supported statements describing functions of genes
Measurement: association by literature curation

Genes (10):
MAPK3, DKK1, IL6, STAT1, STAT3, LDLR, TNF, SOST, IL6R, SOCS3

Gene set: tocilizumab
